hair follicle inner root sheath
Homo sapiens, Harmonizome dataset TISSUES Text-mining Tissue Protein Expression Evidence Scores

The cells of the inner root sheath are interlocked with those of the cuticle of the hair, firmly anchoring the hair in the follicle. The inner root sheath must grow at the same rate as the hair, or faster as it molds and guides the shaft in its passage outward. (BRENDA Tissue and Enzyme Source Ontology, BTO_0003971)

Set type: tissue
Association: protein-tissue associations from automated text-mining of biomedical literature
Measurement: association by text-mining

Genes (158):
TCHH, KRT71, KRT74, IVL, KRT81, CDSN, FLG, KRT86, KRTAP5-5, KRT73, KRT35, KRTAP19-3, KRT27, KRT25, KRT72, SPRR1B, DSG4, KRT28, KRTDAP, MPZL3, HOXC13, KRT40, CLEC2A, KRT26, LORICRIN,
PADI3, S100A3, SH3YL1, SPINK6, GSDMA, KRT75, SCEL, KRT38, KRT31, PKP1, KRT39, KRTAP11-1, SPRR3, WNT10B, FOXN1, KRT2, KRT32, PKNOX2, TGM1, RPTN, LIPH, MSX2, LPAR6, KLK12, CASP14,
PLEKHM3, KRT33A, S100A2, BMP8A, FGF22, KRT37, BARX2, DSG1, PROCR, BMPR1A, KRT5, DSG3, EDARADD, DSG2, CRYM, HMGN1, FGF18, ITSN1, LEF1, KLK13, FAM120A, MEIS2, GATA3, KRT15, KLK14,
HMGN2, DSC1, FGF7, SGK3, S100A6, MAP3K13, KRT1, KRT6A, BMP8B, ELF5, S1PR5, NOG, PKP2, GALR3, JUP, HOXA4, KRT14, GJB3, MAP3K12, KRT8, NFYA, DSC2, CRNN, CDH1, DLX3,
SPINT1, CDH3, CCL27, HNF4A, P4HTM, GLB1, GDF6, PRP4K, BIN1, TLK1, S100A1, NOTCH1, RB1, CUX1, SDC1, STK4, CASP4, MAFB, PRLR, MEIS1, SLITRK1, MAP4K5, PRKD3, PLK4, DKK3,
DSC3, ZMPSTE24, PCNA, KRT4, MST1, ADAM12, DHRS9, FGF5, KRT17, KLK7, GALR2, TGFB1, KLK6, CLCA2, TGFBR2, KLK2, ACVR1B, KRT19, PDCD4, CTNNB1, KRT16, KLF5, BMP1, PDSS1, HOXB4,
ANOS1, CD34, MARK2, KLK4, PBX1, TJP2, MYC, TFAP2A
